Disease: Ullrich congenital muscular dystrophy
Species: Caenorhabditis elegans
Database: Alliance of Genome Resources disease annotations
Description: A congenital muscular dystrophy that is characterized by congenital weakness, hypotonia, proximal joint contractures, marked hyperlaxity of the distal joints, with a loss of ambulation (if achieved) and uniform respiratory insufficiency during childhood that has material basis in mutations in COL6A1, COL6A2 and COL6A3 genes.
Identifier: DOID:0050558
Synonyms: late onset scleroatonic familial myopathy; muscular dystrophy, Ullrich type; scleroatonic muscular dystrophy; UCMD; Ullrich disease; Ullrich scleroatonic muscular dystrophy
Parent terms: is a autosomal dominant disease; is a autosomal recessive disease; is a Sclerosis; is a Collagen VI-related Myopathy
Evidence codes: IEA electronic annotation

Associated genes (3):
- C29A12.6 (VWFA domain-containing protein): implicated via orthology, IEA based on col6a3 (Dre)
- mec-5 (uncharacterized protein): implicated via orthology, IEA based on col6a3 (Dre)
- T19D12.4 (VWFA domain-containing protein): implicated via orthology, IEA based on col6a3 (Dre)
